Phenotype: body posture variant
Species: Caenorhabditis elegans
Database: WormBase phenotype annotations
Description: Animals exhibit variations in body posture compared to control animals. For example, in C. elegans characteristic sinusoidal body posture is altered.
Identifier: WBPhenotype:0000001
Parent terms: is a organism behavior variant
Child terms with annotated genes: hypercontracted (8); flaccid (16); curly (10); body posture amplitude variant (263); body posture wavelength variant (252); coiling variant (254); track length variant (3)
Further genes annotated only to more specific terms: 346

Genes whose perturbation gives this phenotype (3):
- unc-22 (Twitchin;non-specific serine/threonine protein kinase): (allele) WB:WBVar00142944
- unc-36 (Voltage-dependent calcium channel unc-36): (allele) WB:WBVar00143063; (allele) WB:WBVar00143195
- unc-93 (Putative potassium channel regulatory protein unc-93): (allele) WBPaper00000486
